Organism: Homo sapiens
Source: miEAA, miRPathDB Reactome mature

microRNAs (3):
hsa-let-7b-5p, hsa-miR-484, hsa-miR-423-3p

microRNA set: Formation of RNA Pol II elongation complex
